Sofosbuvir-Down Sars-Cov-2-S7-1
Homo sapiens, Enrichr library Enrichr Users Contributed Lists 2020

Set type: gene lists contributed by users
Resource: https://maayanlab.cloud/Enrichr

Up-regulated or higher (14):
GPNMB, CD72, UBA7, DTX3L, SERTM1, CALB2, B2M, UBE2L6, IFITM2, CCL2, IFITM3, ICAM1, EFEMP1, IRF1
